5'-deoxynucleotidase activity
Bos taurus, Gene Ontology annotations

Catalysis of the reaction: a 2'-deoxyribonucleoside 5'-phosphate + H2O = a 2'-deoxyribonucleoside + phosphate.

Identifier: GO:0002953
Parent terms: is a 5'-nucleotidase activity
Aspect: molecular function
Evidence codes: IBA biological aspect of ancestor; IEA electronic annotation; ISS sequence or structural similarity

Genes annotated directly (3):
- NT5C2 (5'-nucleotidase, cytosolic II): enables, IEA
- HDDC2 (HD domain containing 2): enables, IEA; ISS; IBA
- NT5E (5'-nucleotidase ecto): enables, IEA; ISS
